blood vessel endothelial cell proliferation involved in sprouting angiogenesis
Homo sapiens, Gene Ontology annotations

The multiplication or reproduction of blood vessel endothelial cells, resulting in the expansion of a cell population contributing to sprouting angiogenesis.

Identifier: GO:0002043
Parent terms: is a endothelial cell proliferation; part of sprouting angiogenesis
Aspect: biological process
Evidence codes: IBA biological aspect of ancestor; IDA direct assay; ISS sequence or structural similarity; TAS traceable author statement

Genes annotated directly (6):
- ACVRL1 (activin A receptor like type 1): involved in, TAS PMID:20406889
- BMP4 (bone morphogenetic protein 4): involved in, IDA PMID:18787191
- BMPER (BMP binding endothelial regulator): involved in, IDA PMID:18787191
- ITGB1BP1 (integrin subunit beta 1 binding protein 1): involved in, IDA PMID:20616313
- NRARP (NOTCH regulated ankyrin repeat protein): involved in, IBA
- SEMA5A (semaphorin 5A): involved in, ISS
